Organism: Homo sapiens
Source: miEAA, miRTarBase mature

microRNAs (45):
hsa-miR-548ae-3p, hsa-miR-548aj-3p, hsa-miR-4658, hsa-miR-4758-5p, hsa-miR-552-3p, hsa-miR-5700, hsa-miR-200b-5p, hsa-miR-452-3p, hsa-miR-5692a, hsa-miR-7159-5p, hsa-miR-548n, hsa-miR-505-3p, hsa-miR-520d-5p, hsa-miR-5089-3p, hsa-miR-6790-5p, hsa-miR-664a-3p, hsa-miR-1238-5p, hsa-miR-8081, hsa-miR-574-5p, hsa-miR-548ah-3p, hsa-let-7e-5p, hsa-miR-375-3p, hsa-miR-5582-3p, hsa-miR-5186, hsa-miR-548aq-3p,
hsa-miR-708-3p, hsa-miR-6794-3p, hsa-miR-195-3p, hsa-miR-570-3p, hsa-miR-548l, hsa-miR-329-5p, hsa-miR-200a-5p, hsa-miR-8055, hsa-miR-3065-5p, hsa-miR-5589-3p, hsa-miR-4495, hsa-miR-548j-3p, hsa-miR-4773, hsa-miR-524-5p, hsa-miR-600, hsa-miR-16-2-3p, hsa-miR-101-3p, hsa-miR-548am-3p, hsa-miR-548x-3p, hsa-miR-3659

microRNA set: SUB1
